Organism: Bos taurus
Source: Gene Ontology annotations
Aspect: molecular function
Evidence codes: IEA electronic annotation

Genes annotated directly (1):
- F2RL1: enables, IEA

Further genes annotated to more specific terms (3):
F2R, F2RL3, F2RL2

GO term: proteinase-activated receptor activity
A G protein-coupled receptor activity that is activated by cleavage by a serine protease, exposing a tethered ligand corresponding to the new N-terminus, which binds to the receptor and activates it.
Identifier: GO:0001648
Synonyms: protease-activated receptor activity; proteinase activated receptor activity
Parent terms: is a G protein-coupled peptide receptor activity
Child terms with annotated genes: thrombin-activated receptor activity (4)
